# 12623842-Table1

Organism: Homo sapiens
Source: Harmonizome dataset GeneSigDB Published Gene Signatures
Set type: PubMedID
Association: gene-PubMedID associations by PubMedID of publication reporting gene signature
Measurement: association by data aggregation

Genes (48):
- ALAS2 (5'-aminolevulinate synthase 2)
- CSK (C-terminal Src kinase)
- CFI (complement factor I)
- UBAP2L (ubiquitin associated protein 2 like)
- IGHG3 (immunoglobulin heavy constant gamma 3 (G3m marker))
- GATA2 (GATA binding protein 2)
- HADHB (hydroxyacyl-CoA dehydrogenase trifunctional multienzyme complex subunit beta)
- CSF3R (colony stimulating factor 3 receptor)
- APOH (apolipoprotein H)
- BPTF (bromodomain PHD finger transcription factor)
- ITGA2B (integrin subunit alpha 2b)
- WEE1 (WEE1 G2 checkpoint kinase)
- ID2 (inhibitor of DNA binding 2)
- IL16 (interleukin 16)
- TPBG (trophoblast glycoprotein)
- CSF1R (colony stimulating factor 1 receptor)
- BEX3 (brain expressed X-linked 3)
- PSMB7 (proteasome 20S subunit beta 7)
- GATA6 (GATA binding protein 6)
- LIPE (lipase E, hormone sensitive type)
- FBP1 (fructose-bisphosphatase 1)
- KLF1 (KLF transcription factor 1)
- ABCA7 (ATP binding cassette subfamily A member 7)
- ACTB (actin beta)
- IL1B (interleukin 1 beta)
- INPP1 (inositol polyphosphate-1-phosphatase)
- CST3 (cystatin C)
- NAA10 (N-alpha-acetyltransferase 10, NatA catalytic subunit)
- DCTN1 (dynactin subunit 1)
- MMP12 (matrix metallopeptidase 12)
- MYB (MYB proto-oncogene, transcription factor)
- PSG2 (pregnancy specific beta-1-glycoprotein 2)
- FAH (fumarylacetoacetate hydrolase)
- CCND1 (cyclin D1)
- PELO (pelota mRNA surveillance and ribosome rescue factor)
- GLUD1 (glutamate dehydrogenase 1)
- JAG2 (jagged canonical Notch ligand 2)
- SRF (serum response factor)
- COL16A1 (collagen type XVI alpha 1 chain)
- BRCA1 (BRCA1 DNA repair associated)
- ZNF148 (zinc finger protein 148)
- FGB (fibrinogen beta chain)
- RAD9A (RAD9 checkpoint clamp component A)
- AP1B1 (adaptor related protein complex 1 subunit beta 1)
- ALG2 (ALG2 alpha-1,3/1,6-mannosyltransferase)
- DAP (death associated protein)
- ANXA1 (annexin A1)
- DARS1 (aspartyl-tRNA synthetase 1)

Study: PMID:12623842
Link: http://genesigdb.org/genesigdb/signaturedetail.jsp?signatureId=12623842-Table1
